Gene list: socs5
Organism: Homo sapiens
Source: Harmonizome dataset GeneRIF Biological Term Annotations
Set type: biological term
Association: gene-biological term associations from literature-supported statements describing functions of genes
Measurement: association by literature curation
suppressor of cytokine signaling 5. The protein encoded by this gene contains a SH2 domain and a SOCS BOX domain. The protein thus belongs to the suppressor of cytokine signaling (SOCS) family, also known as STAT-induced STAT inhibitor (SSI) protein family. SOCS family members are known to be cytokine-inducible negative regulators of cytokine signaling. The specific function of this protein has not yet been determined. Two alternatively spliced transcript variants encoding an identical protein have been reported. [provided by RefSeq, Jul 2008] (NCBI Entrez Gene Database, 9655)

Genes (9):
EGFR JAK1 MIR9-1 SHC1 SOCS1 SOCS3 SOCS4 SOCS5 SOCS6
